Organism: Bos taurus
Source: Gene Ontology annotations
Aspect: molecular function
Evidence codes: IEA electronic annotation; ISS sequence or structural similarity

Genes annotated directly (5):
- ATP1A2 (ATPase Na+/K+ transporting subunit alpha 2): enables, IEA
- SLC6A4 (solute carrier family 6 member 4): enables, ISS; IEA
- SLC34A2 (solute carrier family 34 member 2): enables, IEA; ISS
- CAPN3 (calpain 3): enables, ISS
- TDG (thymine DNA glycosylase): enables, IEA

GO term: sodium ion binding
Binding to a sodium ion (Na+).
Identifier: GO:0031402
Synonyms: Na+ ion binding
Parent terms: is a alkali metal ion binding
